# scabies

Organism: Xenopus laevis
Source: Alliance of Genome Resources disease annotations
Evidence codes: IEA electronic annotation

A mite infestation that is a contagious ectoparasite skin infection caused by human itch mite Sarcoptes scabiei type hominis, which burrows into the upper layer of the skin but never below the stratum corneum causing severe itching and a rash found on the hands, folds of the wrist, elbow or knee, penis, breast, and shoulder blades.

Associated genes (5):
- cat.3.L (catalase, gene 3 L homeolog): marker via orthology, IEA based on CAT (Hsa)
- cat.3.S (catalase, gene 3 S homeolog): marker via orthology, IEA based on CAT (Hsa)
- cat.2.S (catalase, gene 2 S homeolog): marker via orthology, IEA based on CAT (Hsa)
- cat.2.L (catalase, gene 2 L homeolog): marker via orthology, IEA based on CAT (Hsa)
- cat.L (catalase, gene 1 L homeolog): marker via orthology, IEA based on CAT (Hsa)

Identifier: DOID:8295
Synonyms: infestation by Sarcoptes scabiei; infestation by Sarcoptes scabiei var hominis; sarcoptic itch; Sarcoptic Mange
Parent terms: is a mite infestation; is a Parasitic Skin Diseases
